# Joubert syndrome 14

Organism: Xenopus laevis
Source: Alliance of Genome Resources disease annotations
Evidence codes: IEA electronic annotation

A Joubert syndrome characterized by severe mental retardation, hypoplasia of the cerebellar vermis and molar tooth sign on brain imaging, hypotonia, abnormal breathing pattern in infancy, and dysmorphic facial features that has material basis in homozygous or compound heterozygous mutation in the TMEM237 gene on chromosome 2q33.

Associated genes (1):
- tmem237.L (transmembrane protein 237 L homeolog): implicated via orthology, IEA based on TMEM237 (Hsa)

Identifier: DOID:0110983
Synonyms: JBTS14
Parent terms: is a Joubert syndrome; is a intellectual disability
